peptide binding
Homo sapiens, Gene Ontology annotations

Binding to a peptide, an organic compound comprising two or more amino acids linked by peptide bonds.

Identifier: GO:0042277
Parent terms: is a binding
Child terms with annotated genes: amyloid-beta binding (83); peptide antigen binding (45); neuropeptide binding (26)
Aspect: molecular function
Evidence codes: IBA biological aspect of ancestor; IDA direct assay; IEA electronic annotation; IPI physical interaction; ISS sequence or structural similarity

Genes annotated directly (19):
- MAS1 (MAS1 proto-oncogene, G protein-coupled receptor): enables, ISS
- GPR37 (G protein-coupled receptor 37): enables, IPI with UniProtKB:Q61207 (has input PSAP) PMID:23690594; IEA
- HSP90AB1 (heat shock protein 90 alpha family class B member 1): enables, IPI with TGFB1 PMID:20599762
- RELA (RELA proto-oncogene, NF-kB subunit): enables, IPI with NFKB1 PMID:18045535
- CRIP1 (cysteine rich protein 1): enables, IDA PMID:18670594
- GPR37L1 (G protein-coupled receptor 37 like 1): enables, IPI with UniProtKB:Q61207 (has input PSAP) PMID:23690594; IEA
- RXRA (retinoid X receptor alpha): enables, IDA PMID:19043829
- CRHBP (corticotropin releasing hormone binding protein): enables, ISS
- NLRP6 (NLR family pyrin domain containing 6): enables, IBA
- FNTB (farnesyltransferase, CAAX box, subunit beta): contributes to, IEA
- MME (membrane metalloendopeptidase): enables, ISS; IEA
- FURIN (furin, paired basic amino acid cleaving enzyme): enables, IDA PMID:8940009
- IDE (insulin degrading enzyme): enables, IPI with INSL3 PMID:20082125
- TPP1 (tripeptidyl peptidase 1): enables, ISS
- PCSK5 (proprotein convertase subtilisin/kexin type 5): enables, ISS PMID:8940009
- ANG (angiogenin): enables, IDA PMID:11782452
- PPARG (peroxisome proliferator activated receptor gamma): enables, IDA PMID:19043829
- TMEM158 (transmembrane protein 158): enables, IBA
- NPR3 (natriuretic peptide receptor 3): enables, IPI with NPPA, NPPB, NPPC PMID:16870210

Genes annotated directly: enables, IEA (10):
CLTA, ADNP, NUP98, CLTB, CMA1, NLN, CALR, BDKRB1, RPS6KB2, TUBB3

Further genes annotated to more specific terms (151):
ACHE, ADRB2, AGER, APBA1, APBA2, APBA3, APBB1, APBB2, APBB3, APOA1, APOE, ATP1A3, B2M, BACE1, BCHE, C1QA, CACNA1A, CACNA1B, CALCR, CD209, CD36, CD74, CHRNA7, CLEC4M, CLSTN1,
CLU, CMKLR2, COL25A1, CRYAB, CST3, DHCR24, DLGAP3, EPHA4, EPHB2, FBXO2, FCGR2B, FPR2, FZD4, FZD5, GALR1, GALR2, GPR149, GPR171, GPRASP2, GRIA1, GRIA2, GRIA3, GRIA4, GRIN1, GRIN2A,
GRIN2B, GRPR, GSAP, HLA-A, HLA-B, HLA-C, HLA-DMA, HLA-DMB, HLA-DOA, HLA-DOB, HLA-DPA1, HLA-DPB1, HLA-DQA1, HLA-DQA2, HLA-DQB1, HLA-DQB2, HLA-DRA, HLA-DRB1, HLA-DRB3, HLA-DRB4, HLA-DRB5, HLA-E, HLA-F, HLA-G, HLA-H,
HSPG2, IAPP, INSR, ITGA2, ITGAM, ITGB2, ITM2A, ITM2B, ITM2C, LDLR, LDLRAD3, LDLRAP1, LILRB2, LRP1, LRPAP1, MAML1, MAPK8IP2, MARCO, MC3R, MC4R, MCHR1, MRGPRX2, MSR1, NGFR, NLGN1,
NMUR1, NMUR2, NPBWR1, NPBWR2, OPRD1, OPRK1, OPRL1, OPRM1, PCSK1N, PFDN1, PFDN2, PFDN4, PFDN5, PFDN6, PGRMC1, PICALM, PRNP, PTGDR2, RAMP3, SCARB1, SLC7A5, SLC7A8, SLC7A9, SORL1, SSTR1,
SSTR2, SSTR3, SSTR4, SSTR5, TAP1, TAP2, TAPBP, TGFB2, TLR2, TLR4, TLR6, TM2D1, TRAV12-1, TRAV12-2, TRAV12-3, TRAV19, TRAV23DV6, TRAV29DV5, TRAV8-4, TRBV12-3, TRBV28, TRBV7-9, TREM2, TRGV3, TRGV9,
VBP1
